Gene set: PMC7614775-EMS178742-supplement-Proteomics Table 2.pdf-234-BCL11B BCL11B
Species: Homo sapiens
Database: Enrichr library Rummagene transcription factors
Study: PMC7614775
Set type: gene sets mined from supplementary tables of open-access papers
Resource: https://rummagene.com/

Genes (53):
UBR1 TRAF3IP3 UBA1 DIS3L2 CTBP1 PTPN7 PNN RPL24 BOLA2B NABP2 CPT1A PGK1 BLTP2 GART DHX15 SCYL1 ASRGL1 PPP6R1 HACL2 SDE2 CYLD MACF1 PDIA5 DOCK8 GEMIN4
ALOX5 IRAK3 ELAC2 ETFDH GFM2 BOLA2 DESI1 IREB2 MIPEP LAPTM5 KDM1A KMT2D ALDH5A1 PRF1 TBC1D2B UNC119B FASN DPH6 IPO4 KRR1 COPS3 PPP2R1B APPL1 PTPRC BIRC6
LHPP PTBP3 PHRF1
